# invasive lobular carcinoma

Organism: Homo sapiens
Source: Rat Genome Database disease ontology annotations
Evidence codes: IAGP association of genotype and phenotype; IDA direct assay; IEP expression pattern

A breast lobular carcinoma that is characterized by infiltration into the tissue of the breast outside of the lobule where it originated.

Genes annotated directly (10):
- BRCA2 (BRCA2 DNA repair associated): IAGP from ClinVar PMID:14973102
- CCND1 (cyclin D1): IAGP PMID:12448002; IEP PMID:12203362
- CCND2 (cyclin D2): IDA PMID:14601057
- CD44 (CD44 molecule (IN blood group)): IDA PMID:11245336
- CDH1 (cadherin 1): IAGP PMID:17660459; IEP PMID:18213475
- CTNNA1 (catenin alpha 1): IEP PMID:12047765
- CTNNB1 (catenin beta 1): IEP PMID:17721269
- ERBB2 (erb-b2 receptor tyrosine kinase 2): severity, IEP PMID:16761510
- FASLG (Fas ligand): IEP PMID:10640988
- STAT5A (signal transducer and activator of transcription 5A): IEP PMID:15609129

Identifier: DOID:3457
Synonyms: infiltrating lobular carcinoma; invasive lobular breast carcinoma
Parent terms: is a breast lobular carcinoma
